regulation of cardiac muscle cell proliferation (GO:0060043)
Mus musculus, miEAA, GO Annotations mature

microRNAs (1):
mmu-miR-199a-5p
